Phenotype: abnormal muscle tone
Species: Rattus norvegicus
Database: Rat Genome Database, Mammalian Phenotype annotations
Description: anomaly in the resting tautness or laxity of a muscle, normally somewhere in the middle of the range between total contraction and total relaxation
Identifier: MP:0004142
Parent terms: is a abnormal muscle physiology

Genes whose perturbation gives this phenotype (2):
- Park7 (Parkinsonism associated deglycase): PMID:24969022
- Pink1 (PTEN induced kinase 1): PMID:24969022
